Organism: Mus musculus
Source: miEAA, GO Annotations indirect mature

microRNAs (6):
mmu-miR-196a-5p mmu-miR-196b-5p mmu-miR-324-3p mmu-miR-340-5p mmu-miR-425-5p mmu-miR-9-5p

microRNA set: cell proliferation involved in endocardial cushion morphogenesis (GO:1905315)
